# Wwp1

Organism: Mus musculus
Source: miEAA, miRTarBase mature

microRNAs (5):
- mmu-miR-1264-3p
- mmu-miR-142a-5p
- mmu-miR-1941-3p
- mmu-miR-30e-5p
- mmu-miR-541-5p
